Compound: levamfetamine
Species: Rattus norvegicus
Database: DrugCentral

Targets (15):
- Htr1a (5-hydroxytryptamine receptor 1A): pKd 5.16; gpcr
- Htr1b (5-hydroxytryptamine receptor 1B): pKd 5.16; gpcr
- Htr1d (5-hydroxytryptamine receptor 1D): pKd 5.16; gpcr
- Htr1f (5-hydroxytryptamine receptor 1F): pKd 5.16; gpcr
- Htr2a (5-hydroxytryptamine receptor 2A): pKd 5.16; gpcr
- Htr2b (5-hydroxytryptamine receptor 2B): pKd 5.16; gpcr
- Htr2c (5-hydroxytryptamine receptor 2C): pKd 5.16; gpcr
- Htr3a (5-hydroxytryptamine receptor 3A): pKd 5.16; gpcr
- Htr3b (5-hydroxytryptamine receptor 3B): pKd 5.16; gpcr
- Htr4 (5-hydroxytryptamine receptor 4): pKd 5.16; gpcr
- Htr5a (5-hydroxytryptamine receptor 5A): pKd 5.16; gpcr
- Htr5b (5-hydroxytryptamine (serotonin) receptor 5B): pKd 5.16; gpcr
- Htr6 (5-hydroxytryptamine receptor 6): pKd 5.16; gpcr
- Htr7 (5-hydroxytryptamine receptor 7): pKd 5.16; gpcr
- Taar1 (trace-amine-associated receptor 1): pEC50 7.47; gpcr
